Organism: Homo sapiens
Source: Harmonizome dataset Pathway Commons Protein-Protein Interactions
Set type: interacting protein
Association: protein-protein associations from low-throughput or high-throughput protein-protein interaction data
Measurement: association by data aggregation

Genes (1280):
ALYREF, GMPS, DNM3, TIMMDC1, SLIRP, WDR77, PLRG1, CAPZA1, UBE2C, PABPC1, SDAD1, RPL21, IQGAP1, TELO2, MRPS6, LTF, ATP5PB, GNAT3, AURKB, RPL6, XPO1, EEF1D, PSMC2, LZTR1, C3,
CAPRIN1, GTF3C1, CNOT3, TPR, NDUFAF4, GALE, MSH2, FXR1, GNAI3, SMAP2, NRDC, PDCD6IP, ATR, TRMT6, DAB2, NIBAN1, NCAPG, RPL27, EIF4H, SRPRB, ECT2, LARP4, SNRNP200, DHCR24, HDAC1,
ZNF326, NDUFV2, DHRS7B, SCAMP3, PPP2CB, LETM1, DDX3X, HSPA1B, SSR3, ACSL1, TOP1, RPLP1, RPL14, BAG6, AKR1C1, RFC3, GTPBP4, CHCHD3, LMAN2, RCN2, RPS6KA3, ELOB, EIF5, RUVBL2, ALDH2,
EIF5B, CNOT10, ZNG1F, AUP1, ATP5PF, HAT1, SMC1A, HSPG2, ATP2A3, XPO5, MSN, RPS11, NDUFA8, UFL1, PPP1CA, CAMK2D, MED24, CPT1A, GRWD1, ATP5PO, MAPK15, M6PR, RAB7A, PABPC4, SF1,
HNRNPM, NOA1, SYNCRIP, ZCCHC3, ABCF1, TUBB, NPEPPS, IPO8, SURF4, MRPS27, PSMB1, NUDT21, RARS1, ATAD3C, PABPN1, OSGEP, LSM12, TUBB2B, SDF2L1, UBA52, LRBA, RPL5, ACSL4, UTP23, EXOC5,
PFKP, ZW10, TARS1, SLC1A5, SMARCB1, NCKAP1L, RAP2B, MARK2, SLC25A4, SPAG5, CAVIN1, SLC25A5, CYC1, AIFM1, TECR, IDH2, TRMT61A, GARS1, H2BC11, PKP3, GART, HNRNPA0, BAG2, NSUN2, MAPK14,
RAB35, TGM2, SOX15, PSMG2, CKAP4, CNP, IPO9, TNPO3, DDX50, KRT31, CSE1L, KRT18, CTPS1, SSR1, CCT5, RAE1, NUP93, SCYL1, NEK9, TRAFD1, SUMO2, GNAO1, HNRNPA1, ARCN1, ATP1A4,
KDELR2, RPS6KA1, SACM1L, CLIC5, ACTN2, TARS2, ELAVL1, MRPS12, ILKAP, COPB1, MTREX, NONO, SLC25A6, SMCHD1, VAC14, ZFP91, SERBP1, ZC3H4, SLC25A21, SNRNP70, DDX21, SLC25A13, VAT1, GNB3, ATP4A,
SNRPD2, ACOT8, CORO1B, EIF2S3, PRKAG1, FAM162A, PES1, TOMM70, POLR2E, SPTLC1, MED17, PRPS2, STON2, FOXK1, XPO4, RPA1, GNL2, GLRX3, NDUFA2, RAB2A, HDLBP, PLIN3, FAM186B, POLR1C, SSBP1,
MTDH, KPNB1, DNAJB11, MRPS34, CSTF3, CARS1, MRPS15, FAR1, SAR1A, RAB14, DDX28, AIMP1, HSP90AB1, TFRC, CDC37, IGF2BP3, SCRIB, MACF1, DDX6, PSMC4, CDC42EP1, EWSR1, ARL8B, NUCLEOLIN, IFIH1,
PCBP1, NHP2, PDIA6, AKAP8L, HNRNPF, SPTBN1, PSMB2, TOMM22, ANXA2, HSPA4, CDC42, COPG1, DHX15, KHSRP, GTF3C3, SNRPE, ELMO2, RPL36, VARS1, MCM4, FASN, PDLIM5, KRT2, MED25, SLC25A10,
C1QBP, DPY30, RAP1B, MLF2, ATP2A1, EIF3H, SNRPF, RTRAF, SLC25A24, PRDX3, PUS1, SF3B1, ATP1A3, MED12, CAPZB, PELP1, USP39, CLPTM1, NCBP1, HSP90AB4P, SLC7A5, SRP14, RPSA, CYB5B, POLR1G,
HNRNPL, UNC45A, FDFT1, EPN1, RBM15, UBE3C, RBM14, SH3BP1, CYB5R3, TIMM50, MTHFD2, SRSF3, RPS18, RBBP4, FLNB, RRP12, RUVBL1, STX4, KARS1, FOXK2, ERLIN2, RBM39, DIAPH1, NUP210, MRPS28,
SEC22B, ARL8A, COPB2, PSMA6, ATP5F1B, EFTUD2, MRPL15, RPL7A, HSPA8, TMEM109, RPL13A, ATP1A1, PRMT5, LASP1, POLR2A, ATP6V1B2, SEC23B, CLPP, FANCI, PSMD13, CLNS1A, TMPO, GDPD1, RPL10A, NAA38,
POLRMT, RPS3, PKM, HSP90AA1, SNU13, SYNJ2BP, CACNA1H, PRDX6, PLAA, GATAD2A, ATP5PD, GOLGA2, KIDINS220, SLC25A18, MRPS14, DHCR7, RPS25, HSPA6, NAT10, DDX56, KRT10, TRAP1, FUS, ITGA5, GSTK1,
HADHA, AP2B1, COX15, HNRNPAB, UBE2N, CAD, RFT1, POLR2C, RPL26L1, IMPDH2, MON2, TUBAL3, EPB41L1, HSPBP1, PPP1R10, U2AF1, FGFBP1, CHP1, RDH11, MARS1, TARDBP, IMMT, MRPS9, RNH1, HSP90B1,
UBC, HNRNPH2, NLRX1, NUP155, KRT5, OSBPL8, NOP9, SNRPD1, RAB5B, CHI3L1, EEF2, MRPL41, HSP90AB2P, CCT3, ABCD1, SLC2A4, STOML2, PAFAH1B2, PSMC5, TBCD, DNAJA2, GPAT4, CCDC86, PPP2R5E, TMED2,
SF3B3, DDX54, ITGB1, TUBB3, ALDH1B1, PPT1, UQCRC2, TUBB4A, SLC25A22, NOP53, SMC4, TUFM, EIF3I, SNRPB, GCN1, SSR4, FLNC, SEC61A1, PRPF3, OBSL1, PPP6C, SNRPD3, MMS19, TBC1D15, MED4,
TMEM33, SRSF11, DDX47, GIGYF1, ATAD3A, PSMB5, SRSF1, RAC1, DNM1, TUBA1C, HM13, MRPL13, LGALS1, IRAK1, UTP14A, TRIP13, VDAC2, ANXA1, NOP14, PRPF6, H1-10, SFXN1, TPP1, DDX17, MICOS13,
RPS28, DPM1, NOMO3, TIMM13, LDHB, MED26, SEC24C, SCO2, IDH1, RPS13, MED29, ILF3, GRK2, BCAP31, GSTO1, SNRPB2, DDX1, XRN2, ATAD1, MED20, MTA1, SRP72, PLOD1, YWHAE, YWHAH,
ACACA, STT3B, AKAP1, RTN4, ARPC4, HLA-C, NDUFS7, POP1, TMEM161A, COPA, RAI14, G3BP1, CSNK2B, GID8, PHGDH, NOMO1, EIF4G1, CHCHD6, RPL28, RPS12, DNAJC9, RNPEP, CHD4, EPS15, IKBIP,
PLS3, MED16, EIF3F, THOC2, FARSB, MCM6, CFL1, SLC1A3, GPATCH4, EMD, SART1, UBA7, EXOSC5, DAP3, ARHGAP4, PDAP1, RBBP7, H1-5, APOBEC3C, SRP68, NDUFAF3, HSP90AA2P, CDIPT, HNRNPUL2, SRSF2,
MGME1, RCC2, CERS1, PRPF19, RPL19, RIF1, MED8, PRMT1, TAGLN2, FANCD2, GANAB, SLC25A12, FN1, RPS15A, USP15, TIMM10, SYNE1, DYNC1LI2, CAPN2, CAMKK2, USP10, VPS26A, FMR1, GEMIN4, MYH9,
APEH, RPN1, TP53, ARHGEF2, SND1, SEPTIN9, HNRNPR, RAB6A, ILF2, PI4KA, ZNF787, OTULINL, OLA1, RPL12, KIF5A, MRPS17, NCAPD3, NDUFA5, XRCC4, TUBB2A, IPO7, MED27, MED14, RAD23A, PRKAR2A,
DDB1, ATG4B, MATR3, MCM5, B3GNT1, PNO1, ATP2A2, CAND1, CBX3, PSMC3, ATP2B3, NARS1, SLC27A2, EEF1G, NOC2L, QKI, MAPK1, YBX3, BZW2, ACTN4, TMED10, HEXIM1, GNPAT, POLDIP2, FEN1,
COMT, AGPAT5, LAMP1, ALDH1L2, MCM3, ALDH18A1, ATP5F1C, RPS2, IGF2BP2, DNM1L, NSDHL, PPP6R3, DDX18, TK1, LANCL1, XPO7, CLTC, HADHB, PRKCB, XRCC5, PSMG1, ATAD3B, ESYT3, NAPG, PTGES3,
COPG2, ATP5MK, TLN1, AHCY, MRPL40, RPL3, H2BC12L, LRRC59, ZYX, DHX9, HMGB2, PPP1CB, ACTB, ARFGEF2, SF3B2, HSD17B12, LYAR, TMX1, HSPD1, DYNC1H1, RPS6, MAGED2, CYRIA, KIF5C, BZW1,
RPS14, HYOU1, PSMD1, YWHAZ, VCL, DNAJA4, HPSE, HARS2, NOP56, GFPT1, PPA2, ERP44, CNN2, SIPA1, TUBB6, RPS29, CCDC124, RBM42, HNRNPC, ERGIC3, BAX, RPS26, CACYBP, MED9, PCYOX1,
RAB21, WDR6, SPTLC2, PTGES2, DNAJC11, SRP9, AP2A2, CTCF, TSR1, RPLP0, PSMD12, STAT1, RPL8, PELO, GTF3C4, FLOT1, ELOC, B2M, TUBB1, CANX, ACLY, LPCAT2, MYH10, FLNA, BUB3,
SCFD2, UBE2S, YME1L1, SFPQ, LAGE3, ABCD3, OPLAH, YTHDF2, CDK19, MAGED1, CAVIN3, WRNIP1, IPO4, EIF4A2, DNAJB12, AARS1, PTK2B, DDOST, SEPTIN2, HACD3, DNAJB1, PIKFYVE, YWHAG, ATP2B4, GALK1,
AP1B1, RPL17, PARP1, DOCK8, PNPLA6, ACTR3, HP1BP3, GNL3, ATP5F1A, PSMD6, ATP1B3, PYCR2, DYNC1LI1, TMEM205, SLC25A11, MYL4, SLC25A19, RRM1, TXN, PSMD2, GRK3, CAT, GFPT2, DLD, SLC16A1,
AFDN, GTF3C6, PLCD3, VDAC1, GNAI2, PRKCD, ATP1A2, H2AZ2, OGDH, PSMB3, PDHB, ECPAS, NACA, TKT, COPE, MLLT11, AP2A1, KRT1, EIF4G3, DNAJC13, CCT2, COX5A, TRMT112, PDCD10, WASHC5,
LAMA5, RPLP2, MRPS23, HNRNPA3, DPYSL2, TNS2, IDI1, PRKACA, KIF5B, MRTO4, SUPT5H, CCT8, G6PD, FUBP1, ACSL3, NDUFA9, NAA15, WDR81, RPS9, CSTF1, CPSF2, RBM12, AHNAK, CCNC, DDRGK1,
BMP2K, SNAP23, NOP16, PLK1, SNRPA, NUP205, GTF3C2, PGK1, COX6C, LMBR1, SLC25A3, CNOT1, FAM120A, SF3A3, SCCPDH, DYNC1I2, RAB11B, STAT2, LDHA, VAMP3, CPSF6, PLS1, SIGMAR1, TNPO2, VCP,
EIF3A, ABHD12, PSMA2, LYPLAL1, AP3B1, HSPA5, MRM1, RPL27A, HIGD1A, FIP1L1, ATP2B2, PSMC6, NSF, SLC37A4, RAB5C, SV2A, PPP2R1B, YES1, RSU1, CCDC85C, EIF3K, NPM1, STT3A, COLGALT1, COXFA4,
RPL31, XPOT, SRI, DLST, ARHGEF7, RBMX, SMC3, POLD1, CIP2A, IRS4, TFAM, NAP1L1, CPSF7, SRPRA, CLTB, KTN1, RPL24, AFG3L2, ANP32B, POLR2H, ITGB2, STAT3, AIMP2, KLC1, BROX,
TFB2M, PTOV1, CYP51A1, MDN1, NDUFS1, ARFGEF1, MPP1, SGPL1, MPHOSPH10, LARS1, RPL23A, RPS24, TTI1, TUBA1A, RPL26, RPS8, KANK2, PPID, RBM26, KPNA2, SRSF9, HSPA4L, RPL23, RTCB, SLC2A1,
BABAM2, SYNGR1, HNRNPDL, RBM19, DDX5, SFXN3, ERLIN1, STIP1, UBE2L3, LARP1, CORO7, H4C6, SQOR, IPO5, FAF2, KRTCAP2, AP1G1, GNA13, MAPK12, MYO1F, ATXN10, NAPA, OGDHL, TNPO1, SNRPA1,
CYFIP1, SUN2, CUL4B, NDUFA13, CEPT1, PHB2, GAR1, AP2M1, GNA12, MAP4, RPL35, DAD1, SEC61B, ATL3, TRIM28, EIF3E, QARS, RPS10, RBM3, PGRMC2, HSP90AA4P, HMGA1, DCTN2, MYL6, CCT6A,
RPL7, MYO1E, RDH13, PA2G4, SLC25A33, UBE2M, DDX20, BCLAF1, PABPC3, NCSTN, SLC39A7, RPN2, ACTG2, GNAS, VIM, RPS7, DHRS7, PICALM, PFKL, USP7, SNRPC, SART3, ATP5F1D, TM9SF2, SF3A1,
CPNE1, TUBA1B, GCDH, IARS1, EMG1, SFXN4, RPS6KA2, PSMD7, SLC25A1, MICU2, MRPS31, SERPINH1, CARD9, KLHDC2, ADRM1, TOR1AIP1, VPS28, MCM2, POLR1A, SSB, RANBP1, TUBB4B, PDHA1, H2AC1, RAD23B,
CALM1, ACTN1, HEATR1, YBX1, HSPA9, CYRIB, MRPL18, XRCC6, EIF3B, RALY, MED13, NOC4L, ITGAV, PPP2CA, RSL1D1, SEC63, CPSF1, RCC1, SLTM, CLN6, PSMD11, SLC3A2, CLTA, MED13L, TJP1,
RPL38, LRRC8C, HAX1, RPS17, NIPSNAP1, RPS15, PRPF4, IKBKB, EPB41, PPP2R2A, HARS1, EPHX1, DIMT1, NDUFS3, RPS16, RAB1B, RPL29, TSLIG3B, ACOT13, HNRNPA2B1, RANBP9, DNAJA1, U2AF2, ESYT1, SCFD1,
MAGT1, ASPH, RAB10, RPS4X, CLPX, DARS1, MYBBP1A, RPL15, RAB8A, CPT2, HMGB1, STUB1, ACTBL2, SREK1, GLUD1, TIAL1, PTPN1, ATP5MF, AGPS, MED15, PHB1, MAIP1, NECAP2, SDF4, PUM3,
RPS27, NDUFS2, SLC25A17, ARPC3, UBA1, DKC1, TTLL12, S100A11, PTCD3, ILK, PRR4, VPS35, UTP3, CORO1C, BMS1, CELF2, AGK, LRPPRC, MRPS18B, CNOT11, PPP2R5C, RPL10, DHX30, G3BP2, ALDOA,
NOC3L, IQGAP2, MBD3, PGAM5, FSCN1, TUBB8, NOP58, COX4I1, ARL2, TMED9, MAD2L1, LMAN1, RPL18, RPL22, TAF15, EIF4A1, CYFIP2, NOM1, PSMD3, PPP2R1A, GTF3C5, IKBKG, HNRNPK, CTPS2, EIF3C,
GNAL, PUF60, VAPA, GTPBP10, CCDC47, RPS3A, CCT7, ATXN2L, SERPINB8, FBL, CUL4A, THRAP3, DDX27, ZWILCH, STOM, NCLN, ATP6V1H, ACTG1, ENO1, BYSL, CKAP5, PTRH2, ACTN3, EPRS1, IGF2R,
PGRMC1, BSG, ST13, RPA2, EXOSC6, CSNK2A1, PTBP1, CLGN, DAZAP1, MYL12B, BCAS2, TIMM23, PNKD, MDH2, EIF3D, UQCRC1, PRKDC, PDCD5, TTC1, POLR2B, PPP1CC, HNRNPH1, SDHA, ARHGEF1, MOGS,
ZMPSTE24, MRPL12, HNRNPD, HSPH1, APMAP, RPL13, MED23, FAU, PRKACB, FERMT3, RAB4A, STXBP3, RPL4, RPL32, YWHAB, ITGA4, MAPRE1, SUCLA2, LCP1, HEATR3, ATG7, PAICS, MTA2, ALAD, EEF1B2,
PSMA5, KCTD12, MRPS26, CLPB, ADK, ALG1, CLIC2, EIF2S1, ESF1, ZC3HAV1, RAB11A, LPCAT1, AKAP8, CLCC1, HNRNPU, CAP1, SUB1, SET, DNAJC7, PRPF8, MAT2A, MTX1, PSMD14, YWHAQ, GDI2,
MRPS7, TPM3, VASP, TTC9C, CLN3, RHBDD2, CCT4, DNM2, ARF6, ALDH3A2, PCNA, SEC61A2, COX17, TCP1, SKP1, CSDE1, HUWE1, CIRBP, HECTD1, TM9SF4, FLOT2, PCBP2, RPS23, ATP5MG, ATP2B1,
STXBP2, FKBP8, ATP6V1A, CDC5L, PRKAA2

Set: ESYT2
extended synaptotagmin-like protein 2.  (NCBI Entrez Gene Database, 57488)
Link: http://www.ncbi.nlm.nih.gov/gene/57488
